microRNA set: Dck
Species: Mus musculus
Database: miEAA, miRTarBase mature

microRNAs (2):
- mmu-miR-3065-5p
- mmu-miR-338-5p
